Organism: Homo sapiens
Source: HGNC gene groups

Members (2):
- KCNT2
- KCNT1

Gene group: Potassium sodium-activated channel subfamily T  (KCNT)
References: PMID:25347289.
Identifier: HGNC group 856
Parent terms: subgroup of Potassium channels (KCN)
